# lateral line primordium

Organism: Danio rerio
Source: FishEnrichr library Phenotype GeneRIF
Set type: genes linked to the term through PubMed papers that mention both

Genes (10):
yap1, amotl2a, hdac3, cxcl12a, ntrk2b, lef1, bdnf, gpc4, ntrk2a, snai1b
